microRNA set: negative regulation of amino acid transport (GO:0051956)
Species: Mus musculus
Database: miEAA, GO Annotations indirect mature

microRNAs (29):
mmu-miR-1199-5p, mmu-miR-362-3p, mmu-miR-804, mmu-miR-5135, mmu-miR-3089-5p, mmu-miR-377-3p, mmu-miR-759, mmu-miR-329-3p, mmu-miR-1934-5p, mmu-miR-709, mmu-miR-3082-5p, mmu-miR-298-5p, mmu-miR-339-5p, mmu-miR-324-3p, mmu-miR-10b-5p, mmu-miR-7b-5p, mmu-miR-10a-5p, mmu-miR-1192, mmu-miR-5108, mmu-miR-3105-5p, mmu-miR-706, mmu-miR-1195, mmu-miR-707, mmu-miR-139-5p, mmu-miR-149-5p,
mmu-miR-665-3p, mmu-miR-342-3p, mmu-miR-3473c, mmu-miR-495-3p
